PMC5476263 F2
Homo sapiens, Enrichr library PFOCR Pathways 2023

Study: PMC5476263
Set type: genes read from a pathway figure of a published paper
Resource: https://pfocr.wikipathways.org/

Genes (9):
- HLTF (helicase like transcription factor)
- FANCI (FA complementation group I)
- FANCD2 (FA complementation group D2)
- BLM (BLM RecQ like helicase)
- FEN1 (flap structure-specific endonuclease 1)
- FAN1 (FANCD2 and FANCI associated nuclease 1)
- EXO1 (exonuclease 1)
- ATR (ATR checkpoint kinase)
- ATM (ATM serine/threonine kinase)
